Organism: Homo sapiens
Source: miEAA, miRWalk GO mature

microRNAs (25):
- hsa-miR-22-3p
- hsa-let-7b-5p
- hsa-miR-26b-5p
- hsa-miR-148a-3p
- hsa-miR-33a-5p
- hsa-miR-148b-3p
- hsa-miR-877-3p
- hsa-let-7e-5p
- hsa-miR-193b-3p
- hsa-miR-615-3p
- hsa-miR-24-3p
- hsa-miR-141-3p
- hsa-miR-100-5p
- hsa-miR-652-3p
- hsa-miR-181a-5p
- hsa-miR-16-5p
- hsa-miR-149-5p
- hsa-miR-92a-3p
- hsa-miR-328-3p
- hsa-miR-132-3p
- hsa-miR-374a-5p
- hsa-let-7g-5p
- hsa-miR-18a-3p
- hsa-miR-181d-5p
- hsa-miR-30a-5p

microRNA set: GO0051103 dna ligation involved in dna repair
